Organism: Homo sapiens
Source: Harmonizome dataset GWASdb SNP-Phenotype Associations
Set type: phenotype
Association: gene-phenotype associations by manual GWAS curation
Measurement: genetic association by data aggregation from genome-wide association and other genetic association studies

Genes (56):
- AR (androgen receptor)
- EDA2R (ectodysplasin A2 receptor)
- OPHN1 (oligophrenin 1)
- HEPH (hephaestin)
- HDAC9 (histone deacetylase 9)
- IL2RA (interleukin 2 receptor subunit alpha)
- CIROZ (ciliated left-right organizer protein containing ZP-N domains)
- TSBP1 (testis expressed basic protein 1)
- SPPL2C (signal peptide peptidase like 2C)
- SLC14A2 (solute carrier family 14 member 2)
- SLC16A12 (solute carrier family 16 member 12)
- MAPT (microtubule associated protein tau)
- MAPT-AS1 (MAPT antisense RNA 1)
- KANSL1 (KAT8 regulatory NSL complex subunit 1)
- LOC100288310
- CRHR1 (corticotropin releasing hormone receptor 1)
- MALRD1 (MAM and LDL receptor class A domain containing 1)
- STX17 (syntaxin 17)
- ITK (IL2 inducible T cell kinase)
- ST8SIA5 (ST8 alpha-N-acetyl-neuraminide alpha-2,8-sialyltransferase 5)
- NTM (neurotrimin)
- APOLD1 (apolipoprotein L domain containing 1)
- ST3GAL3 (ST3 beta-galactoside alpha-2,3-sialyltransferase 3)
- CPVL (carboxypeptidase vitellogenic like)
- MICA (MHC class I polypeptide-related sequence A)
- MUCL3 (mucin like 3)
- IQSEC3 (IQ motif and Sec7 domain ArfGEF 3)
- ZNF217 (zinc finger protein 217)
- OPCML (opioid binding protein/cell adhesion molecule like)
- ALPK1 (alpha kinase 1)
- BTNL2 (butyrophilin like 2)
- ZNF407 (zinc finger protein 407)
- EHMT2 (euchromatic histone lysine methyltransferase 2)
- ACOX1 (acyl-CoA oxidase 1)
- STARD13 (StAR related lipid transfer domain containing 13)
- UNC5C (unc-5 netrin receptor C)
- THSD4 (thrombospondin type 1 domain containing 4)
- DCBLD1 (discoidin, CUB and LCCL domain containing 1)
- MBNL2 (muscleblind like splicing regulator 2)
- FNDC3B (fibronectin type III domain containing 3B)
- SERPINB8 (serpin family B member 8)
- ST3GAL1 (ST3 beta-galactoside alpha-2,3-sialyltransferase 1)
- AFG2A (AAA ATPase AFG2A)
- ALAD (aminolevulinate dehydratase)
- ACAP2 (ArfGAP with coiled-coil, ankyrin repeat and PH domains 2)
- CSMD1 (CUB and Sushi multiple domains 1)
- PHLDB2 (pleckstrin homology like domain family B member 2)
- ZBTB16 (zinc finger and BTB domain containing 16)
- ITSN2 (intersectin 2)
- EPB41L4A (erythrocyte membrane protein band 4.1 like 4A)
- TMEM215 (transmembrane protein 215)
- SGK1 (serum/glucocorticoid regulated kinase 1)
- THRB (thyroid hormone receptor beta)
- LGALS14 (galectin 14)
- ZNF677 (zinc finger protein 677)
- UBE2E2 (ubiquitin conjugating enzyme E2 E2)

Gene set: abnormal hair quantity
An abnormal amount of hair. (Human Phenotype Ontology, HP_0011362)
Link: http://jjwanglab.org/gwasdb/gwasdb2/gwasdb2/go_trait/HP:0011362
